# snoRNA guided rRNA pseudouridine synthesis

Organism: Rattus norvegicus
Source: Gene Ontology annotations
Aspect: biological process
Evidence codes: IBA biological aspect of ancestor; IDA direct assay

The intramolecular conversion of uridine to pseudouridine in an rRNA molecule during ribosome biogenesis using a snoRNA guide that targets the position of pseudouridylation.

Genes annotated directly (4):
- Dkc1 (dyskerin pseudouridine synthase 1): involved in, IDA PMID:12446766
- Gar1 (GAR1 ribonucleoprotein): involved in, IDA PMID:12446766; IBA
- Nhp2 (NHP2 ribonucleoprotein): involved in, IDA PMID:12446766
- Nop10 (NOP10 ribonucleoprotein): involved in, IDA PMID:12446766

Identifier: GO:0000454
Parent terms: is a rRNA pseudouridine synthesis
